Organism: Homo sapiens
Source: GenCC gene-disease validity submissions

Genes (1):
- LDHA (lactate dehydrogenase A): strong (autosomal recessive, Genomics England PanelApp); strong (autosomal recessive, Labcorp Genetics (formerly Invitae)) PMID:1959923 PMID:2334430; supportive (autosomal recessive, Orphanet); strong (autosomal recessive, PanelApp Australia) PMID:1959923 PMID:2334430

Disease: glycogen storage disease due to lactate dehydrogenase M-subunit deficiency
Identifier: MONDO:0013047
